# positive regulation of cell proliferation in bone marrow

Organism: Homo sapiens
Source: miEAA, miRPathDB GO Biological process mature

microRNAs (3):
hsa-miR-125b-5p, hsa-miR-145-5p, hsa-miR-19b-1-5p
